# response to salt

Organism: Arabidopsis thaliana
Source: Gene Ontology annotations
Aspect: biological process
Evidence codes: IBA biological aspect of ancestor; IDA direct assay; IEP expression pattern; IMP mutant phenotype

Any process that results in a change in state or activity of a cell or an organism (in terms of movement, secretion, enzyme production, gene expression, etc.) as a result of a salt stimulus.

Genes annotated directly (54):
- ABR1 (Integrase-type DNA-binding superfamily protein): involved in, IEP PMID:26961720
- ALDH5F1 (aldehyde dehydrogenase 5F1): involved in, IEP PMID:20122158
- AT1G04560 (AWPM-19-like family protein): involved in, IEP PMID:40395368
- AT1G11390 (Protein kinase superfamily protein): acts upstream of or within, IDA PMID:32522160
- AT1G12080 (Vacuolar calcium-binding protein-like protein): acts upstream of positive effect, IEP PMID:17145720
- AT1G53885 (linoleate 9S-lipoxygenase-4 protein, putative (DUF581)): involved in, IEP PMID:26442059
- AT1G53903 (linoleate 9S-lipoxygenase-4 protein, putative (DUF581)): involved in, IEP PMID:26442059
- AT1G62480 (Vacuolar calcium-binding protein-like protein): acts upstream of positive effect, IEP PMID:17145720
- AT1G65690 (Late embryogenesis abundant (LEA) hydroxyproline-rich glycoprotein family): acts upstream of or within, IMP PMID:26849212
- AT1G74940 (cyclin-dependent kinase, putative (DUF581)): involved in, IEP PMID:26442059
- AT2G25625 (histone deacetylase-like protein): involved in, IEP PMID:25538186; IMP PMID:25538186
- AT2G25690 (DUF581 family protein, putative (DUF581)): involved in, IEP PMID:26442059; IBA
- AT2G26440 (Plant invertase/pectin methylesterase inhibitor superfamily): involved in, IEP PMID:39786611
- AT2G29210 (splicing factor PWI domain-containing protein): involved in, IEP PMID:38511255
- AT3G46110 (UPSTREAM OF FLC-like protein (DUF966)): involved in, IMP PMID:31207460
- AT3G46430 (ATP synthase): involved in, IEP PMID:18338219; IMP PMID:18338219; IDA PMID:23096681
- AT3G53600 (C2H2-type zinc finger family protein): involved in, IEP PMID:28586434
- AT4G28300 (formin-like protein (DUF1421)): acts upstream of or within, IMP PMID:34233164
- AT4G35987 (S-adenosyl-L-methionine-dependent methyltransferases superfamily protein): involved in, IEP PMID:24285794
- AT5G04760 (Duplicated homeodomain-like superfamily protein): acts upstream of or within, IMP PMID:30014159
- AT5G08450 (zinc finger CCCH domain protein): acts upstream of or within, IMP PMID:24058159
- AT5G11460 (hypothetical protein (DUF581)): involved in, IEP PMID:26442059; IBA
- AT5G24240 (phosphatidylinositol 4-kinase gamma-like protein): acts upstream of or within, IMP PMID:25879253
- AT5G24970 (Protein kinase superfamily protein): involved in, IEP PMID:41152436
- AT5G42050 (DCD (Development and Cell Death) domain protein): involved in, IMP PMID:21277785
- AT5G59613 (ATP synthase): involved in, IDA PMID:23096681
- CPL5 (RNA polymerase II carboxy-terminal domain phosphatase-like protein): involved in, IEP PMID:21231936
- FBH3 (basic helix-loop-helix (bHLH) DNA-binding superfamily protein): involved in, IEP PMID:24261563; IMP PMID:24261563
- GLYI4 (Lactoylglutathione lyase / glyoxalase I family protein): involved in, IEP PMID:30483284
- HFR1 (basic helix-loop-helix (bHLH) DNA-binding superfamily protein): involved in, IEP PMID:23708772
- KIN10 (SNF1 kinase homolog 10): involved in, IEP PMID:26471895
- LBD31 (LOB domain-containing protein 31): involved in, IEP PMID:41385636
- LTI78 (low-temperature-responsive protein 78 (LTI78) / desiccation-responsive protein 29A (RD29A)): involved in, IEP PMID:21677096
- LUG (transcriptional corepressor LEUNIG): involved in, IEP PMID:18390806
- LUH (LEUNIG-like protein): involved in, IEP PMID:18390806
- MEE27 (Transcription factor jumonji (jmj) family protein / zinc finger (C5HC2 type) family protein): involved in, IEP PMID:25009544
- MYB41 (myb domain protein 41): involved in, IDA PMID:38634447
- MYB52 (myb domain protein 52): involved in, IEP PMID:21399993; IMP PMID:21399993
- MYB60 (myb domain protein 60): involved in, IEP PMID:21637967
- MYB78 (myb domain protein 78): involved in, IEP PMID:16463103
- NAC6 (NAC domain containing protein 6): involved in, IEP PMID:20404534
- OXS2 (CCCH-type zinc finger protein with ARM repeat domain-containing protein): acts upstream of or within, IEP PMID:31889067
- PIF3 (phytochrome interacting factor 3): involved in, IEP PMID:23708772
- PIF4 (phytochrome interacting factor 4): involved in, IEP PMID:23708772
- PIL2 (phytochrome interacting factor 3-like 2): involved in, IEP PMID:23708772
- PIP (proline iminopeptidase): involved in, IEP PMID:34460901
- SAG21 (senescence-associated gene 21): involved in, IEP PMID:21736589
- TIP2 (tonoplast intrinsic protein 2): acts upstream of or within, IDA PMID:10102577
- TMT1 (tonoplast monosaccharide transporter1): involved in, IEP PMID:17158605
- TMT2 (tonoplast monosaccharide transporter2): involved in, IEP PMID:17158605
- UNE12 (basic helix-loop-helix (bHLH) DNA-binding superfamily protein): involved in, IEP PMID:34904673
- VIK (VH1-interacting kinase): involved in, IEP PMID:21838775
- VPS34 (vacuolar protein sorting 34): involved in, IMP PMID:25628629
- XND1 (xylem NAC domain 1): involved in, IDA PMID:41134628

Further genes annotated to more specific terms (3):
ABS2, AT1G78850, AT3G45710

Identifier: GO:1902074
Parent terms: is a response to chemical
Child terms with annotated genes: cellular response to salt (2); response to sodium phosphate (1)
